Inclusion body myopathy 2
Homo sapiens, Enrichr library Rare Diseases AutoRIF Gene Lists

Set type: genes associated with a disease
Resource: https://amp.pharm.mssm.edu/geneshot/

Genes (27):
- ACE (angiotensin I converting enzyme)
- ATF4 (activating transcription factor 4)
- ATF6 (activating transcription factor 6)
- ATXN3 (ataxin 3)
- BAG3 (BAG cochaperone 3)
- BAX (BCL2 associated X, apoptosis regulator)
- BCL2 (BCL2 apoptosis regulator)
- CDA (cytidine deaminase)
- DMD (dystrophin)
- DNAJB6 (DnaJ heat shock protein family (Hsp40) member B6)
- EBP (EBP cholestenol delta-isomerase)
- GNE (glucosamine (UDP-N-acetyl)-2-epimerase/N-acetylmannosamine kinase)
- HDAC6 (histone deacetylase 6)
- HSPB8 (heat shock protein family B (small) member 8)
- MSC (musculin)
- MTM1 (myotubularin 1)
- NOTO (notochord homeobox)
- PDK1 (pyruvate dehydrogenase kinase 1)
- PTEN (phosphatase and tensin homolog)
- SEPTIN4 (septin 4)
- SMPD1 (sphingomyelin phosphodiesterase 1)
- SMPDL3B (sphingomyelin phosphodiesterase acid like 3B)
- SPR (sepiapterin reductase)
- SRI (sorcin)
- TLE5 (TLE family member 5, transcriptional modulator)
- VCP (valosin containing protein)
- XIAP (X-linked inhibitor of apoptosis)
